Organism: Schizosaccharomyces pombe
Source: PomBase single-locus phenotype annotations (part 1 of 2)

Genes whose perturbation gives this phenotype (499):
- acl2: acl2delta (deletion, cell growth assay) PMID:37787768
- ade5: ade5delta (deletion, cell growth assay) PMID:37787768
- agl1: agl1delta (deletion, cell growth assay) PMID:37787768
- ago1: ago1delta (deletion, cell growth assay) PMID:37787768; ago1delta (deletion, cell growth assay) PMID:20404084
- aha1: aha1delta (deletion, cell growth assay) PMID:37787768
- ale1 (MBOAT family O-acyltransferase): ale1delta (deletion, cell growth assay) PMID:37787768
- alg8: alg8delta (deletion, cell growth assay) PMID:37787768
- alp14: alp14delta (deletion, cell growth assay) PMID:37787768
- apm4: apm4delta (deletion, cell growth assay) PMID:37787768
- arg1: arg1delta (deletion, cell growth assay) PMID:37787768
- arg11: arg11delta (deletion, cell growth assay) PMID:37787768
- arg4: arg4delta (deletion, cell growth assay) PMID:37787768
- arg5: arg5delta (deletion, cell growth assay) PMID:37787768
- arg6: arg6delta (deletion, cell growth assay) PMID:37787768
- arp6: arp6delta (deletion, cell growth assay) PMID:37787768
- atf1: atf1delta (deletion, cell growth assay) PMID:37787768
- atg1: atg1delta (deletion, cell growth assay) PMID:37787768
- atg101: atg101delta (deletion, cell growth assay) PMID:37787768
- atg16: atg16delta (deletion, cell growth assay) PMID:37787768
- atg1802: atg1802delta (deletion, cell growth assay) PMID:37787768
- atg1803: atg1803delta (deletion, cell growth assay) PMID:37787768
- atg4: atg4delta (deletion, cell growth assay) PMID:37787768
- atg8: atg8delta (deletion, cell growth assay) PMID:37787768
- ath1: ath1delta (deletion, cell growth assay) PMID:37787768
- atp10: atp10delta (deletion, cell growth assay) PMID:37787768
- atp20: atp20delta (deletion, cell growth assay) PMID:37787768
- atp4: atp4delta (deletion, cell growth assay) PMID:37787768
- atp7: atp7delta (deletion, cell growth assay) PMID:37787768
- atx1: atx1delta (deletion, cell growth assay) PMID:37787768
- bdc1 (bromodomain-containing protein 1): bdc1delta (deletion, cell growth assay) PMID:37787768
- bdf2: bdf2delta (deletion, cell growth assay) PMID:37787768
- bmt2: bmt2delta (deletion, cell growth assay) PMID:37787768
- bsu1: bsu1delta (deletion, cell growth assay) PMID:37787768
- bun107: bun107delta (deletion, cell growth assay) PMID:37787768
- bun62: bun62delta (deletion, cell growth assay) PMID:37787768
- cam2: cam2delta (deletion, cell growth assay) PMID:37787768
- cap1: cap1delta (deletion, cell growth assay) PMID:37787768
- cbp1: cbp1delta (deletion, cell growth assay) PMID:37787768
- cbp3: cbp3delta (deletion, cell growth assay) PMID:37787768
- cbp8: cbp8delta (deletion, cell growth assay) PMID:37787768
- cbs2: cbs2delta (deletion, cell growth assay) PMID:37787768
- ccq1: ccq1delta (deletion, cell growth assay) PMID:37787768
- cdb4: cdb4delta (deletion, cell growth assay) PMID:37787768
- cgs2: cgs2delta (deletion, cell growth assay) PMID:37787768
- chz1 (histone chaperone Chz1): chz1delta (deletion, cell growth assay) PMID:37787768
- cki2: cki2delta (deletion, cell growth assay) PMID:37787768
- clg1: clg1delta (deletion, cell growth assay) PMID:37787768
- clr5: clr5delta (deletion, cell growth assay) PMID:37787768
- clr6: clr6-1 (amino_acid_mutation, Not assayed or wild type, cell growth assay) PMID:20404084
- cmc2: cmc1delta (deletion, cell growth assay) PMID:37787768
- coa1: coa1delta (deletion, cell growth assay) PMID:37787768
- coa3: coa3delta (deletion, cell growth assay) PMID:37787768
- coa5: coa5delta (deletion, cell growth assay) PMID:37787768
- coa6: coa6delta (deletion, cell growth assay) PMID:37787768
- coq6 (monooxygenase Coq6): coq6delta (deletion, cell growth assay) PMID:37787768
- cox12 (cytochrome c oxidase subunit VIb): cox12delta (deletion, cell growth assay) PMID:37787768
- cox13: cox13delta (deletion, cell growth assay) PMID:37787768
- cox18: cox18delta (deletion, cell growth assay) PMID:37787768
- cox20: cox20delta (deletion, cell growth assay) PMID:37787768
- cox5: cox5delta (deletion, cell growth assay) PMID:37787768
- crb2: crb2delta (deletion, cell growth assay) PMID:37787768
- csc4: csc4delta (deletion, cell growth assay) PMID:37787768
- csn1: csn1delta (deletion, cell growth assay) PMID:37787768
- css1: css1delta (deletion, cell growth assay) PMID:37787768
- csx1: csx1delta (deletion, cell growth assay) PMID:37787768
- cti1: cti1delta (deletion, cell growth assay) PMID:37787768
- cti6: cti6delta (deletion, cell growth assay) PMID:37787768
- ctl1: ctl1delta (deletion, cell growth assay) PMID:37787768
- ctr1: ctr1delta (deletion, cell growth assay) PMID:37787768
- ctr4: ctr4delta (deletion, cell growth assay) PMID:37787768
- cue1: cue1delta (deletion, cell growth assay) PMID:37787768
- cyc1: cyc1delta (deletion, cell growth assay) PMID:37787768
- cyc2: cyc2delta (deletion, cell growth assay) PMID:37787768
- cyc3: cyc3delta (deletion, cell growth assay) PMID:37787768
- cys11: cys11delta (deletion, cell growth assay) PMID:37787768
- cyt2: cyt2delta (deletion, cell growth assay) PMID:37787768
- dal51: dal51delta (deletion, cell growth assay) PMID:37787768
- dal81: dal81delta (deletion, cell growth assay) PMID:37787768
- dbl3: dbl3delta (deletion, cell growth assay) PMID:37787768
- dcw1: dcw1delta (deletion, cell growth assay) PMID:37787768
- deg1: deg1delta (deletion, cell growth assay) PMID:37787768
- dgc1: dgc1delta (deletion, cell growth assay) PMID:37787768
- dip1: dip1delta (deletion, cell growth assay) PMID:37787768
- dip5: dip5delta (deletion, cell growth assay) PMID:37787768
- dis32 (3'-5'-exoribonuclease Dis32): dis32delta (deletion, cell growth assay) PMID:37787768
- dlc1: dlc1delta (deletion, cell growth assay) PMID:37787768
- dmc1 (RecA family recombinase DMC1): dmc1delta (deletion, cell growth assay) PMID:37787768
- doa10: doa10delta (deletion, cell growth assay) PMID:37787768
- dpe2: dpe2delta (deletion, cell growth assay) PMID:37787768
- dph3: dph3delta (deletion, cell growth assay) PMID:37787768
- dph4: dph4delta (deletion, cell growth assay) PMID:37787768
- dph5: dph5delta (deletion, cell growth assay) PMID:37787768
- dph6: dph6delta (deletion, cell growth assay) PMID:37787768
- dri1: dri1delta (deletion, cell growth assay) PMID:37787768
- duc2: duc2delta (deletion, cell growth assay) PMID:37787768
- ecl3: ecl3delta (deletion, cell growth assay) PMID:37787768
- ecm33: ecm33delta (deletion, cell growth assay) PMID:37787768
- ell1: ell1delta (deletion, cell growth assay) PMID:37787768
- emi5 (succinate dehydrogenase subunit Emi5): sdh5delta (deletion, cell growth assay) PMID:37787768
- erf2: erf2delta (deletion, cell growth assay) PMID:37787768
- erg28: erg28delta (deletion, cell growth assay) PMID:37787768
- erg32: erg32delta (deletion, cell growth assay) PMID:37787768
- erg5: erg5delta (deletion, cell growth assay) PMID:37787768
- esc1: esc1delta (deletion, cell growth assay) PMID:37787768
- etr1: etr1delta (deletion, cell growth assay) PMID:37787768
- exo70 (exocyst complex subunit Exo70): exo70delta (deletion, cell growth assay) PMID:37787768
- fep1: fep1delta (deletion, cell growth assay) PMID:37787768
- fex2 (plasma membrane fluoride export channel Fex2): fex2delta (deletion, cell growth assay) PMID:37787768
- fft3: fft3delta (deletion, cell growth assay) PMID:37787768
- fhn1: fhn1delta (deletion, cell growth assay) PMID:37787768
- fil1: fil1delta (deletion, cell growth assay) PMID:26152587
- fis1 (protein Fis1): fis1delta (deletion, cell growth assay) PMID:37787768
- fit1: fit1delta (deletion, cell growth assay) PMID:37787768
- fkh1: fkh1delta (deletion, cell growth assay) PMID:37787768
- fmd3: fmd3delta (deletion, cell growth assay) PMID:37787768
- fpb26: fbp26delta (deletion, cell growth assay) PMID:37787768
- fra3: fra3delta (deletion, cell growth assay) PMID:37787768
- fsv1: fsv1delta (deletion, cell growth assay) PMID:37787768
- ftp105: hid1delta (deletion, cell growth assay) PMID:37787768
- gaf1: gaf1delta (deletion, cell growth assay) PMID:37787768
- gar2: gar2delta (deletion, cell growth assay) PMID:37787768
- gcn1: gcn1delta (deletion, cell growth assay) PMID:37787768
- gcn3: gcn3delta (deletion, cell growth assay) PMID:37787768
- gdh2: gdh2delta (deletion, cell growth assay) PMID:37787768
- gep3: gep3delta (deletion, cell growth assay) PMID:37787768
- gid2: gid2delta (deletion, cell growth assay) PMID:37787768
- git11: git11delta (deletion, cell growth assay) PMID:37787768
- git5 (G protein beta subunit Git5): git5delta (deletion, cell growth assay) PMID:37787768
- glc8: glc8delta (deletion, cell growth assay) PMID:37787768
- gls2: gls2delta (deletion, cell growth assay) PMID:37787768
- gma12: gma12delta (deletion, cell growth assay) PMID:37787768
- gnr1: gnr1delta (deletion, cell growth assay) PMID:37787768
- gor2 (glyoxylate reductase): gor2delta (deletion, cell growth assay) PMID:37787768
- gpd3: gpd3delta (deletion, cell growth assay) PMID:37787768
- gpl1: gpl1delta (deletion, cell growth assay) PMID:37787768
- gpp74 (VPS74p family protein): gpp74delta (deletion, cell growth assay) PMID:37787768
- gpx1: gpx1delta (deletion, cell growth assay) PMID:37787768
- gsf2 (protein Gsf2): gsf2delta (deletion, cell growth assay) PMID:37787768
- gsk31: gsk31delta (deletion, cell growth assay) PMID:37787768
- gst2: gst2delta (deletion, cell growth assay) PMID:37787768
- gtr1: gtr1delta (deletion, cell growth assay) PMID:37787768; gtr1delta (deletion, cell growth assay) PMID:24344203
- gtr2: gtr2delta (deletion, cell growth assay) PMID:24344203
- gyp1: gyp1delta (deletion, cell growth assay) PMID:37787768
- hgh1 (protein hgh1): hgh1delta (deletion, cell growth assay) PMID:37787768
- hhp2 (serine/threonine protein kinase (CK1 family) Hhp2): hhp2delta (deletion, cell growth assay) PMID:37787768
- hip1: hip1delta (deletion, cell growth assay) PMID:37787768
- his5: his5delta (deletion, cell growth assay) PMID:37787768
- hmt2: hmt2delta (deletion, cell growth assay) PMID:37787768
- hnt1: hnt1delta (deletion, cell growth assay) PMID:37787768
- hob3: hob3delta (deletion, cell growth assay) PMID:37787768
- hom6: hom6delta (deletion, cell growth assay) PMID:37787768
- hos2: hos2delta (deletion, cell growth assay) PMID:37787768
- hpt1: hpt1delta (deletion, cell growth assay) PMID:37787768
- hrd1: hrd1delta (deletion, cell growth assay) PMID:37787768
- hrp3: hrp3delta (deletion, cell growth assay) PMID:37787768
- hsp20: hsp20delta (deletion, cell growth assay) PMID:37787768
- hsp3101: hsp3101delta (deletion, cell growth assay) PMID:37787768
- hus1: hus1delta (deletion, cell growth assay) PMID:37787768
- hva22: hva22delta (deletion, cell growth assay) PMID:37787768
- idn1: idn1delta (deletion, cell growth assay) PMID:37787768
- ies6: ies6delta (deletion, cell growth assay) PMID:37787768
- img2: img2delta (deletion, cell growth assay) PMID:37787768
- imt1: imt1delta (deletion, cell growth assay) PMID:37787768
- imt3: imt3delta (deletion, cell growth assay) PMID:37787768
- inv1: inv1delta (deletion, cell growth assay) PMID:37787768
- isp3: isp3delta (deletion, cell growth assay) PMID:37787768
- isp7: isp7delta (deletion, cell growth assay) PMID:37787768
- itr1: itr1delta (deletion, cell growth assay) PMID:37787768
- izh3: izh3delta (deletion, cell growth assay) PMID:37787768
- kap111: kap111delta (deletion, cell growth assay) PMID:37787768
- ker1: ker1delta (deletion, cell growth assay) PMID:37787768
- kex1 (serine carboxypeptidase): kex1delta (deletion, cell growth assay) PMID:37787768
- knh2: knh2delta (deletion, cell growth assay) PMID:37787768
- knk1: knk1delta (deletion, cell growth assay) PMID:37787768
- ksp1: ksp1delta (deletion, cell growth assay) PMID:37787768
- lam2 (guanyl-nucleotide exchange factor Lam2): lam2delta (deletion, cell growth assay) PMID:37787768
- ldb1: ldb1delta (deletion, cell growth assay) PMID:37787768
- leo1: leo1delta (deletion, cell growth assay) PMID:37787768
- lmb1: lmb1delta (deletion, cell growth assay) PMID:37787768
- lnp1: lnp1delta (deletion, cell growth assay) PMID:37787768
- lsb4: lsb4delta (deletion, cell growth assay) PMID:37787768
- lys3: lys3delta (deletion, cell growth assay) PMID:37787768
- mac1: mac1delta (deletion, cell growth assay) PMID:37787768
- mag2: mag2delta (deletion, cell growth assay) PMID:37787768
- mal1: mal1delta (deletion, cell growth assay) PMID:37787768
- mbx1: mbx1delta (deletion, cell growth assay) PMID:37787768
- mbx2: mbx2delta (deletion, cell growth assay) PMID:37787768
- mca1: mca1delta (deletion, cell growth assay) PMID:37787768
- med6: med6delta (deletion, cell growth assay) PMID:37787768
- mef2: gfm2delta (deletion, cell growth assay) PMID:37787768
- mei3: mei3delta (deletion, cell growth assay) PMID:37787768
- mek1: mek1delta (deletion, cell growth assay) PMID:37787768
- meu23: meu23delta (deletion, cell growth assay) PMID:37787768
- meu31: meu31delta (deletion, cell growth assay) PMID:37787768
- meu34: meu34delta (deletion, cell growth assay) PMID:37787768
- meu7: meu7delta (deletion, cell growth assay) PMID:37787768
- mic10: mic10delta (deletion, cell growth assay) PMID:37787768
- mic26: mic26delta (deletion, cell growth assay) PMID:37787768
- mic60: mic60delta (deletion, cell growth assay) PMID:37787768
- min8: min8delta (deletion, cell growth assay) PMID:37787768
- mks1 (protein Mks1): mks1delta (deletion, cell growth assay) PMID:37787768
- mmb1: mmb1delta (deletion, cell growth assay) PMID:37787768
- mni1: mni1delta (deletion, cell growth assay) PMID:37787768
- mpf1: mpf1delta (deletion, cell growth assay) PMID:37787768
- mpg2: mpg2delta (deletion, cell growth assay) PMID:37787768
- mrh5: mrh5delta (deletion, cell growth assay) PMID:37787768
- mrs3 (mitochondrial iron ion transporter): mrs3delta (deletion, cell growth assay) PMID:37787768
- mrx21: mrx21delta (deletion, cell growth assay) PMID:37787768
- msc1 (Swr1 complex histone demethylase subunit Msc1): msc1delta (deletion, cell growth assay) PMID:37787768
- msd1: msd1delta (deletion, cell growth assay) PMID:37787768
- mso1 (exocytic docking protein Mso1): mso1delta (deletion, cell growth assay) PMID:37787768
- mtg1: mtg1delta (deletion, cell growth assay) PMID:37787768
- mug123: mug123delta (deletion, cell growth assay) PMID:37787768
- mug15: mug15delta (deletion, cell growth assay) PMID:37787768
- mug150: mug150delta (deletion, cell growth assay) PMID:37787768
- mug178: mug178delta (deletion, cell growth assay) PMID:37787768
- mug24: mug24delta (deletion, cell growth assay) PMID:37787768
- mug57: mug57delta (deletion, cell growth assay) PMID:37787768
- mug62: mug62delta (deletion, cell growth assay) PMID:37787768
- mug68: mug68delta (deletion, cell growth assay) PMID:37787768
- mug8: mug8delta (deletion, cell growth assay) PMID:37787768
- mug98: mug98delta (deletion, cell growth assay) PMID:37787768
- mus7: mus7delta (deletion, cell growth assay) PMID:37787768
- mus81: mus81delta (deletion, cell growth assay) PMID:37787768
- nap1: nap1delta (deletion, cell growth assay) PMID:37787768
- nap2: nap2delta (deletion, cell growth assay) PMID:37787768
- nas2: nas2delta (deletion, cell growth assay) PMID:37787768
- nbl1 (borealin N terminal domain-containing protein): nbl1delta (deletion, cell growth assay) PMID:37787768
- nbr1: nbr1delta (deletion, cell growth assay) PMID:37787768
- neo1: neo1delta (deletion, cell growth assay) PMID:37787768
- nop52: nop52delta (deletion, cell growth assay) PMID:37787768
- npr2: npr2delta (deletion, cell growth assay) PMID:37787768
- nrk1: nrk1delta (deletion, cell growth assay) PMID:37787768
- nrm1: nrm1delta (deletion, cell growth assay) PMID:37787768
- nts1: nts1delta (deletion, cell growth assay) PMID:37787768
- ntu1: ntu1delta (deletion, cell growth assay) PMID:37787768
- ntu2: ntu2delta (deletion, cell growth assay) PMID:37787768
- nup132: nup132delta (deletion, cell growth assay) PMID:37787768
- oca8: oca8delta (deletion, cell growth assay) PMID:37787768
- ogm1: ogm1delta (deletion, cell growth assay) PMID:37787768
- ogm4: ogm4delta (deletion, cell growth assay) PMID:37787768
- osh41: osh41delta (deletion, cell growth assay) PMID:37787768
- osh42 (oxysterol binding protein): osh42delta (deletion, cell growth assay) PMID:37787768
- otg1: otg1delta (deletion, cell growth assay) PMID:37787768
- pac3: pac3delta (deletion, cell growth assay) PMID:37787768
- pac4: pac4delta (deletion, cell growth assay) PMID:37787768
- paf1: paf1delta (deletion, cell growth assay) PMID:37787768
- pan3: pan3delta (deletion, cell growth assay) PMID:37787768
- pan6: pan6delta (deletion, cell growth assay) PMID:37787768
- pcf1: pcf1delta (deletion, cell growth assay) PMID:37787768
- pcl1: pcl1delta (deletion, cell growth assay) PMID:37787768
- pcr1: pcr1delta (deletion, cell growth assay) PMID:37787768
- pdc201 (pyruvate decarboxylase): pdc201delta (deletion, cell growth assay) PMID:37787768
- pdr16: pdr16delta (deletion, cell growth assay) PMID:37787768
- pep7: pep7delta (deletion, cell growth assay) PMID:37787768
- pet2: pet2delta (deletion, cell growth assay) PMID:37787768
- pfk1: pfk1delta (deletion, cell growth assay) PMID:37787768
- pfl8: pfl8delta (deletion, cell growth assay) PMID:37787768
- pgm2: pgm2delta (deletion, cell growth assay) PMID:37787768

Phenotype: decreased cell population growth on proline nitrogen source
A vegetative cell population growth phenotype in which cell growth is decreased relative to normal in a medium containing L-proline as the nitrogen source.
Identifier: FYPO:0000250
Synonyms: decreased vegetative cell growth on proline nitrogen source
Parent terms: is a decreased vegetative cell population growth
